Cell type: Sperm, Epididymis
Species: Homo sapiens
Database: singleCellBase
Papers: An atlas of human proximal epididymis reveals cell-specific functions and distinct roles for CFTR
Tissue: Epididymis

Markers, PMID 32855272 (2):
- FOXJ1 (forkhead box J1)
- CFAP43 (cilia and flagella associated protein 43)
